Organism: Homo sapiens
Source: miEAA, NPInter precursor

microRNAs (4):
hsa-mir-6838, hsa-mir-24-1, hsa-mir-6807, hsa-mir-150

microRNA set: FTSJ3
